Gene set: Uterine_endometrium (part 2 of 4)
Species: Homo sapiens
Database: Enrichr library Jensen TISSUES
Set type: genes or proteins expressed in a tissue or cell type
Resource: http://tissues.jensenlab.org/

Genes, continued:
EDC4, EDDM3B, EDEM1, EDEM2, EDEM3, EDF1, EDIL3, EDN1, EDN3, EDNRA, EDNRB, EDRF1, EEA1, EED, EEF1A1, EEF1A2, EEF1AKMT1, EEF1AKMT2, EEF1AKMT3, EEF1B2, EEF1D, EEF1E1, EEF2, EEF2K, EEFSEC,
EEIG2, EFCAB10, EFCAB12, EFCAB13, EFCAB14, EFCAB3, EFCAB5, EFCAB6, EFCAB7, EFCAB8, EFCC1, EFHC1, EFHD1, EFL1, EFNA1, EFNA2, EFNA4, EFNA5, EFNB1, EFNB2, EFNB3, EFR3A, EFR3B, EFTUD2, EGF,
EGFL7, EGFR, EGLN1, EGR1, EGR3, EGR4, EHBP1, EHBP1L1, EHD2, EHF, EHHADH, EI24, EID2, EID2B, EIF1AD, EIF1AX, EIF1AY, EIF2A, EIF2AK1, EIF2AK2, EIF2AK3, EIF2AK4, EIF2B1, EIF2B2, EIF2B3,
EIF2B4, EIF2B5, EIF2D, EIF2S1, EIF2S2, EIF2S3, EIF3A, EIF3B, EIF3C, EIF3CL, EIF3D, EIF3E, EIF3F, EIF3G, EIF3H, EIF3I, EIF3J, EIF3K, EIF3L, EIF3M, EIF4A2, EIF4A3, EIF4B, EIF4E, EIF4E3,
EIF4EBP1, EIF4EBP2, EIF4EBP3, EIF4ENIF1, EIF4G1, EIF4G2, EIF4G3, EIF4H, EIF5, EIF5A2, EIF5B, EIF6, EIPR1, ELAC2, ELAPOR1, ELAVL1, ELF1, ELF2, ELF4, ELK1, ELK3, ELL, ELL2, ELL3, ELMO3,
ELMOD1, ELMOD2, ELMOD3, ELOA, ELOA2, ELOA3BP, ELOA3P, ELOF1, ELOVL1, ELOVL2, ELOVL3, ELOVL5, ELOVL7, ELP2, ELP3, ELP4, ELP5, ELSPBP1, EMC1, EMC2, EMC3, EMC6, EMC7, EMC8, EMCN,
EMD, EME1, EME2, EMID1, EMILIN1, EMILIN2, EMILIN3, EML1, EML2, EML4, EML5, EML6, EMSY, EMX1, EMX2, EN1, EN2, ENAH, ENC1, ENDOD1, ENDOG, ENG, ENGASE, ENKD1, ENO1,
ENO2, ENO3, ENO4, ENOPH1, ENOSF1, ENOX1, ENPEP, ENPP2, ENPP3, ENPP4, ENSA, ENTHD1, ENTPD1, ENTPD2, ENTPD4, ENTPD5, ENTPD6, ENTPD8, ENTR1, ENTREP1, ENTREP2, ENTREP3, ENY2, EOGT, EOLA1,
EOMES, EP300, EP400, EPAS1, EPB41L1, EPB41L2, EPB41L4A, EPB41L4B, EPB41L5, EPC2, EPCAM, EPCIP, EPDR1, EPG5, EPGN, EPHA1, EPHA10, EPHA2, EPHA3, EPHA6, EPHA7, EPHA8, EPHB2, EPHB3, EPHB4,
EPHX1, EPHX2, EPHX3, EPHX4, EPN1, EPO, EPOP, EPRS1, EPS15, EPS15L1, EPS8, EPS8L1, EPS8L2, EPSTI1, EPYC, ERAL1, ERAP1, ERAP2, ERBB2, ERBB3, ERBB4, ERBIN, ERC1, ERC2, ERCC1,
ERCC2, ERCC3, ERCC4, ERCC5, ERCC6L, ERCC6L2, ERGIC1, ERGIC3, ERH, ERI1, ERI2, ERICH4, ERICH5, ERICH6B, ERLEC1, ERLIN1, ERLIN2, ERMAP, ERMARD, ERMP1, ERN1, ERN2, ERO1A, ERO1B, ERP29,
ERP44, ERRFI1, ERVFRD-1, ESAM, ESCO1, ESD, ESF1, ESM1, ESPL1, ESPNL, ESR1, ESR2, ESRP1, ESRP2, ESS2, ESYT2, ETAA1, ETF1, ETFA, ETFB, ETFBKMT, ETFDH, ETHE1, ETNK2, ETNPPL,
ETS1, ETV3, ETV4, ETV5, EVA1B, EVA1C, EVC, EVC2, EVI2B, EVI5, EVI5L, EVL, EVPL, EVX2, EWSR1, EXD1, EXD2, EXD3, EXO5, EXOC1, EXOC2, EXOC3-AS1, EXOC3L1, EXOC3L2, EXOC3L4,
EXOC4, EXOC5, EXOC6, EXOC6B, EXOC7, EXOC8, EXOG, EXOSC1, EXOSC10, EXOSC2, EXOSC3, EXOSC4, EXOSC7, EXOSC8, EXOSC9, EXPH5, EXT1, EXTL1, EXTL2, EXTL3, EYA2, EYA4, EZH2, EZR, F11R,
F13A1, F2, F2R, F2RL1, F2Z313, F3, F5H2M6, F5H7K9, F5H898, F8, FAABTP, FAAH, FAAP100, FAAP24, FABP12, FADD, FADS1, FADS2, FADS6, FAF1, FAH, FAHD1, FAHD2A, FAHD2B, FAIM,
FAM107B, FAM110B, FAM110C, FAM110D, FAM111A, FAM111B, FAM114A2, FAM117A, FAM120A, FAM120AOS, FAM120B, FAM120C, FAM131A, FAM131B, FAM135A, FAM135B, FAM13A, FAM13B, FAM13C, FAM149A, FAM149B1, FAM151B, FAM153A, FAM153B, FAM153CP,
FAM156A, FAM161A, FAM161B, FAM163A, FAM167A, FAM167A-AS1, FAM167B, FAM169A, FAM169BP, FAM170A, FAM170B, FAM171A1, FAM171A2, FAM171B, FAM174A, FAM174B, FAM174C, FAM177A1, FAM180B, FAM182B, FAM184B, FAM185A, FAM186A, FAM186B, FAM193B,
FAM194C, FAM199X, FAM204A, FAM20B, FAM216A, FAM216B, FAM217A, FAM217B, FAM219A, FAM21D, FAM221A, FAM221B, FAM222B, FAM227A, FAM234B, FAM241A, FAM24A, FAM24B, FAM25G, FAM27B, FAM27C, FAM32A, FAM3A, FAM3B, FAM3C,
FAM47B, FAM47E, FAM50A, FAM53A, FAM53B, FAM53C, FAM78A, FAM78B, FAM89A, FAM91A1, FAM9A, FAM9B, FANCC, FANCE, FANCG, FANCI, FANCL, FANK1, FAP, FAR1, FAR2, FARP2, FARS2, FARSA, FARSB,
FAS, FASLG, FASN, FASTK, FASTKD1, FASTKD3, FASTKD4, FAT1, FAT3, FAT4, FAU, FAXC, FAXDC2, FBH1, FBLN1, FBLN2, FBLN5, FBLN7, FBN1, FBP1, FBP2, FBRS, FBXL14, FBXL16, FBXL17,
FBXL20, FBXL4, FBXL8, FBXO10, FBXO31, FBXO33, FBXO34, FBXO38, FBXO42, FBXO43, FBXO44, FBXO45, FBXO5, FBXO6, FBXO7, FBXO8, FBXW10, FBXW10B, FBXW5, FBXW7, FBXW8, FBXW9, FCAR, FCER1G, FCF1,
FCGRT, FCHO1, FCHO2, FCHSD1, FCHSD2, FCMR, FCRL2, FCRL3, FCRL5, FCRLB, FCSK, FDFT1, FDPS, FDX1, FDXR, FECH, FEM1B, FEM1C, FEN1, FER, FER1L6, FERMT1, FERMT2, FERRY3, FES,
FETUB, FEZ1, FEZ2, FFAR2, FFAR3, FFAR4, FGA, FGB, FGD3, FGD4, FGD5, FGD6, FGF1, FGF10, FGF19, FGF3, FGF4, FGF5, FGF9, FGFBP2, FGFR1, FGFR1OP2, FGFR2, FGFR4, FGFRL1,
FGL1, FGR, FH, FHDC1, FHIP1A, FHIP1B, FHIP2A, FHIP2B, FHIT, FHL1, FHL2, FHL5, FHOD3, FIBCD1, FIBIN, FIBP, FICD, FIG4, FIGN, FIGNL1, FILIP1L, FIMP1, FIP1L1, FIRRM, FIS1,
FITM1, FJX1, FKBP10, FKBP11, FKBP14, FKBP15, FKBP1A, FKBP1B, FKBP1C, FKBP2, FKBP3, FKBP4, FKBP5, FKBP7, FKBP8, FKBP9, FKTN, FLAD1, FLCN, FLII, FLNA, FLNB, FLNC, FLOT2, FLRT1,
FLRT3, FLT1, FLT3, FLT3LG, FLVCR1, FLVCR2, FLYWCH1, FMC1, FMN2, FMNL2, FMNL3, FMO1, FMO2, FMO3, FMO4, FMO5, FMR1, FN1, FN3KRP, FNBP1, FNBP4, FNDC1, FNDC11, FNDC3A, FNDC3B,
FNDC4, FNDC5, FNDC7, FNDC9, FNIP1, FNIP2, FNTA, FOCAD, FOS, FOSL2, FOXA2, FOXA3, FOXD3, FOXD4, FOXD4L1, FOXD4L3, FOXD4L4, FOXD4L5, FOXD4L6, FOXJ1, FOXJ2, FOXM1, FOXN3, FOXN4, FOXO1,
FOXO3, FOXP1, FOXP2, FOXP4, FOXRED2, FOXS1, FRAS1, FRAT1, FRAT2, FREM2, FRG2, FRG2B, FRG2C, FRK, FRMD1, FRMD4B, FRMD5, FRMD6, FRMD8, FRMPD1, FRMPD4, FRRS1, FRS3, FRY, FRYL,
FRZB, FSCN1, FSD1L, FSD2, FSIP1, FSIP2, FST, FSTL3, FSTL4, FSTL5, FTCD, FTH1, FTL, FTO, FTSJ1, FTSJ3, FUBP1, FUBP3, FUCA2, FUNDC1, FUOM, FURIN, FUS, FUT2, FUT4,
FUT8, FUZ, FXN, FXR1, FXR2, FXYD3, FXYD5, FYB1, FYB2, FYCO1, FYN, FZD1, FZD10, FZD3, FZD6, FZD8, G0S2, G3BP1, G3BP2, G5E958, G6PC1, G6PD, GAA, GAB2, GAB3,
GAB4, GABARAPL3, GABBR2, GABPA, GABPB1, GABPB2, GABRA2, GABRA4, GABRA6, GABRB1, GABRB2, GABRE, GABRG3, GABRP, GABRQ, GAD2, GADD45B, GADD45G, GADD45GIP1, GADL1, GAK, GAL, GAL3ST1, GAL3ST4, GALE,
GALK1, GALK2, GALNS, GALNT1, GALNT10, GALNT11, GALNT12, GALNT13, GALNT15, GALNT16, GALNT18, GALNT2, GALNT3, GALNT5, GALNT6, GALNT7, GALNT8, GALP, GALR2, GALT, GANAB, GANC, GAPDH, GAPT, GAPVD1,
GAR1, GAREM1, GARIN1B, GARIN2, GARIN3, GARIN4, GARIN5A, GARIN5B, GARIN6, GARNL3, GARS1, GART, GAS1, GAS2L2, GAS6, GAS7, GASK1A, GASK1B, GATA1, GATA2, GATA3, GATA4, GATA6, GATAD1, GATAD2A,
GATAD2B, GATB, GATC, GATD1, GBA1, GBA2, GBE1, GBF1, GBGT1, GBP1, GBP2, GBP3, GBP4, GBP5, GBP7, GC, GCAT, GCC1, GCC2, GCDH, GCG, GCH1, GCHFR, GCK, GCLC,
GCLM, GCM2, GCN1, GCNT2, GCNT3, GCNT4, GCNT7, GCSAM, GCSAML, GCSH, GDA, GDAP1, GDF10, GDF15, GDF5, GDF6, GDI1, GDI2, GDPD2, GDPD3, GEM, GEMIN2, GEMIN5, GEMIN6, GEMIN8,
GEN1, GET1, GET3, GET4, GFER, GFI1, GFI1B, GFM1, GFM2, GFOD1, GFPT2, GFRA1, GFRA2, GFRA3, GFRAL, GGA1, GGA2, GGA3, GGCT, GGCX, GGH, GGN, GGNBP2, GGT1, GGT2P,
GGT6, GGT7, GGTLC1, GGTLC2, GGTLC3, GHDC, GHSR, GID4, GID8, GIGYF1, GIGYF2, GIMAP1, GIMAP2, GIMAP5, GIMAP6, GIMAP7, GIMAP8, GIN1, GINM1, GINS1, GINS2, GINS4, GIPC1, GIPC2, GIPC3,
GIT1, GIT2, GJA1, GJA4, GJA5, GJA9, GJB1, GJB6, GJC3, GJD2, GJD4, GK5, GKAP1, GLA, GLB1, GLB1L, GLB1L2, GLCCI1, GLCE, GLDC, GLDN, GLE1, GLG1, GLI1, GLI2,
GLI3, GLIPR1L2, GLIPR2, GLIS1, GLIS3, GLMN, GLO1, GLOD4, GLOD5, GLP2R, GLRA1, GLRB, GLRX, GLRX2, GLRX3, GLRX5, GLS2, GLT1D1, GLT6D1, GLT8D1, GLT8D2, GLTP, GLUD1, GLUD2, GLUL,
GLYATL3, GLYCTK, GLYR1, GM2A, GMCL1, GMDS, GMEB1, GMEB2, GMFB, GMFG, GMIP, GMNN, GMPPA, GMPPB, GMPR, GMPR2, GNA11, GNA13, GNA14, GNAI1, GNAI2, GNAL, GNAQ, GNAS, GNAT2,
GNB1, GNB1L, GNB2, GNB3, GNB4, GNB5, GNE, GNG11, GNG12, GNG2, GNG5, GNG5B, GNGT1, GNL3, GNL3L, GNLY, GNPDA1, GNPDA2, GNPNAT1, GNPTAB, GNPTG, GNRH2, GNS, GOLGA1, GOLGA2,
GOLGA3, GOLGA4, GOLGA5, GOLGA7, GOLGA7B, GOLGA8N, GOLGA8O, GOLGA8Q, GOLGA8R, GOLGB1, GOLIM4, GOLM1, GOLM2, GOLPH3, GOLPH3L, GON4L, GON7, GOPC, GORAB, GORASP1, GORASP2, GOSR1, GOSR2, GOT1L1, GOT2,
GP6, GPALPP1, GPAM, GPAT2, GPAT3, GPAT4, GPATCH1, GPATCH11, GPATCH2, GPATCH2L, GPATCH3, GPATCH4, GPATCH8, GPBAR1, GPBP1L1, GPC1, GPC2, GPC3, GPC5, GPC6, GPCPD1, GPD1, GPD2, GPER1, GPHN,
GPI, GPIHBP1, GPKOW, GPLD1, GPN3, GPR101, GPR107, GPR132, GPR135, GPR137B, GPR137C, GPR139, GPR143, GPR150, GPR152, GPR153, GPR156, GPR158, GPR15LG, GPR160, GPR161, GPR173, GPR174, GPR176, GPR180,
GPR183, GPR19, GPR21, GPR27, GPR3, GPR31, GPR34, GPR39, GPR45, GPR50, GPR61, GPR62, GPR63, GPR78, GPR88, GPRASP1, GPRASP2, GPRC5A, GPRC5B, GPRC5C, GPRIN1, GPRIN2, GPRIN3, GPSM2, GPT,
GPT2, GPX1, GPX4, GRAMD1A, GRAMD1B, GRAMD1C, GRAMD2A, GRAMD2B, GRAMD4, GRAP, GRAP2, GRAPL, GRB10, GRB14, GRB2, GREB1, GREB1L, GREM1, GREM2, GRHPR, GRIA1, GRIA2, GRIA3, GRID2, GRIK1,
GRIK2, GRIK3, GRIN1, GRIN2C, GRIN2D, GRINA, GRIP1, GRIPAP1, GRK2, GRK3, GRK6, GRM1, GRM4, GRM5, GRN, GRP, GRPEL1, GRPEL2, GRSF1, GRTP1, GRWD1, GRXCR1, GSC2, GSDMA, GSDMB,
GSDMD, GSDME, GSG1, GSG1L, GSK3A, GSK3B, GSKIP, GSN, GSPT1, GSPT2, GSR, GSS, GSTA1, GSTA2, GSTA3, GSTA5, GSTCD, GSTK1, GSTM1, GSTM2, GSTM3, GSTM4, GSTM5, GSTO2, GSTP1,
GSTT1, GSTT2B, GSTZ1, GTF2A1, GTF2B, GTF2E1, GTF2E2, GTF2F1, GTF2F2, GTF2H1, GTF2H3, GTF2I, GTF2IRD1, GTF3A, GTF3C1, GTF3C2, GTF3C6, GTPBP1, GTPBP2, GTPBP3, GTPBP4, GTPBP8, GTSF1, GTSF1L, GUCA1B,
GUCY1A1, GUCY1A2, GUCY1B1, GUCY2C, GUCY2F, GUF1, GUK1, GULP1, GUSB, GYG2, GYPC, GYS1, GZMA, GZMB, H0Y6H1, H0Y6Q5, H1-0, H1-1, H1-10, H1-2, H1-3, H1-4, H1-5, H1-7, H2AC1,
H2AC12, H2AC14, H2AC17, H2AC19, H2AC20, H2AC21, H2AC25, H2AC6, H2AC7, H2AC8, H2AP, H2AX, H2AZ1, H2BC1, H2BC11, H2BC12, H2BC13, H2BC14, H2BC15, H2BC17, H2BC18, H2BC21, H2BC26, H2BC3, H2BC5,
H2BC7, H2BC9, H2BW1, H2BW2, H3-3A, H3-4, H3-5, H3BQZ7, H3C10, H3C15, H4C13, H4C7, H6PD, H7BYR5, HACD2, HACD3, HACL1, HADH, HADHA, HADHB, HAGH, HAL, HAP1, HAPLN3, HAPLN4,
HARBI1, HARS1, HARS2, HAT1, HAUS1, HAUS2, HAUS3, HAUS4, HAUS5, HAUS6, HAUS7, HAUS8, HAVCR2, HBA1, HBP1, HBS1L, HCCS, HCFC1, HCFC1R1, HCFC2, HCK, HCRT, HDAC1, HDAC10, HDAC2,
HDAC3, HDAC4, HDAC5, HDAC6, HDAC7, HDAC8, HDAC9, HDC, HDDC2, HDDC3, HDGF, HDGFL2, HDGFL3, HDHD2, HDHD3, HDHD5, HDLBP, HDX, HEATR4, HEATR5B, HEATR6, HEATR9, HEBP2, HECTD1, HECTD2,
HECTD3, HECTD4, HECW1, HECW2, HEG1, HELQ, HELT, HELZ, HEMK1, HEMK2, HENMT1, HEPACAM2, HEPH, HEPN1, HERC2, HERC3, HERC6, HERPUD1, HERPUD2, HES3, HESX1, HEXA, HEXD, HEXIM1, HEXIM2,
HEY2, HFE, HFM1, HGD, HGF, HGH1, HGS, HGSNAT, HHAT, HHIP, HHIPL1, HIBADH, HIBCH, HIC1, HIC2, HID1, HIF1A, HIF1AN, HIF3A, HIGD2A, HIGD2B, HIKESHI, HILPDA, HINT1, HINT2,
HINT3, HIP1, HIP1R, HIPK2, HIPK3, HIRIP3, HIVEP1, HIVEP2, HIVEP3, HJURP, HJV, HK1, HKDC1, HLA-DRB5, HLCS, HLX, HM13, HMCES, HMCN1, HMCN2, HMG20A, HMGA1, HMGA2, HMGB1, HMGB2,
HMGCL, HMGCLL1, HMGCR, HMGCS1, HMGN1, HMGN2, HMGN3, HMGN5, HMMR, HMOX1, HMOX2, HMX2, HNF1B, HNF4A, HNF4G, HNMT, HNRNPA0, HNRNPA2B1, HNRNPA3, HNRNPAB, HNRNPC, HNRNPD, HNRNPDL, HNRNPF, HNRNPH1,
HNRNPK, HNRNPL, HNRNPLL, HNRNPM, HNRNPR, HNRNPU, HNRNPUL1, HNRNPUL2, HOGA1, HOMER2, HOMEZ, HOOK1, HOOK2, HOOK3, HOXA1, HOXA11, HOXA4, HOXA5, HOXA6, HOXA9, HOXB6, HOXB9, HOXC10, HOXC11, HOXC5,
HOXC8, HOXD12, HP1BP3, HPCA, HPCAL1, HPD, HPF1, HPGD, HPGDS, HPN, HPRT1, HPS1, HPS3, HPS4, HPSE, HPSE2, HRAS, HRG, HRH4, HRNR, HROB, HS1BP3, HS2ST1, HS3ST5, HS6ST2,
HS6ST3, HSBP1, HSBP1L1, HSCB, HSD11B2, HSD17B10, HSD17B12, HSD17B2, HSD17B4, HSD17B7, HSD3B1, HSD3B2, HSD3B7, HSDL2, HSDL2-AS1, HSF1, HSFX2, HSP90AB1, HSP90B1, HSPA12A, HSPA12B, HSPA13, HSPA2, HSPA4, HSPA5,
HSPA6, HSPA9, HSPB1, HSPB2, HSPB6, HSPB8, HSPBAP1, HSPBP1, HSPD1, HSPE1, HSPG2, HSPH1, HTATIP2, HTATSF1, HTR1D, HTR1E, HTR1F, HTR2B, HTR2C, HTR4, HTR7, HTRA1, HTRA2, HTRA3, HTT,
HUNK, HUS1, HUWE1, HYAL1, HYAL4, HYCC1, HYCC2, HYI, HYLS1, HYPK, I3L0A6, I3L0F6, I3L0H9, I3L2F9, IARS1, IARS2, IBA57, IBA57-DT, IBTK, ICA1L, ICAM1, ICAM5, ICE1, ICE2, ICMT,
ICOSLG, ID1, ID2, ID3, ID4, IDE, IDH1, IDH2, IDH3B, IDH3G, IDI1, IDI2, IDNK, IDO1, IDUA, IER3IP1, IER5, IFFO2, IFI16, IFI27, IFI30, IFI6, IFIH1, IFIT1, IFIT3,
IFIT5, IFITM1, IFITM2, IFITM3, IFITM5, IFNAR1, IFNB1, IFNGR1, IFNGR2, IFNLR1, IFRD1, IFT122, IFT20, IFT22, IFT25, IFT38, IFT46, IFT54, IFT56, IFT57, IFT70A, IFT70B, IFT74, IFT80, IFT81,
IFT88, IFTAP, IGBP1, IGDCC3, IGDCC4, IGF1R, IGF2, IGF2BP2, IGF2BP2-AS1, IGF2BP3, IGF2R, IGFBP3, IGFBP5, IGFBP6, IGFBP7, IGFBPL1, IGIP, IGLON5, IGSF1, IGSF10, IGSF22, IGSF23, IGSF3, IGSF9, IGSF9B,
IHH, IK, IKBIP, IKBKB, IKBKE, IKBKE-AS1, IKBKG, IKZF2, IKZF3, IKZF4, IKZF5, IL10, IL10RB, IL11RA, IL12A, IL12RB2, IL13, IL13RA1, IL15RA, IL17RA, IL17RC, IL17RD, IL18, IL18BP, IL18R1,
IL18RAP, IL1A, IL1R1, IL1R2, IL1RAPL1, IL1RAPL2, IL2, IL20RA, IL20RB, IL21R, IL23A, IL25, IL27, IL32, IL33, IL33R, IL36A, IL36B, IL36R, IL36RN, IL37, IL3RA, IL40, IL4I1, IL4R,
IL5, IL5RA, IL7, IL9R, ILDR1, ILDR2, ILF2, ILF3, ILK, ILKAP, ILRUN, IMMP2L, IMMT, IMPACT, IMPDH1, IMPDH2, INA, INAVA, INCA1, INCENP, INF2, ING1, ING2, ING3, ING4,
ING5, INHA, INHBB, INIP, INKA2, INO80C, INO80D, INO80E, INPP4A, INPP4B, INPP5A, INPP5B, INPP5D, INPPL1, INSC, INSIG2, INSM2, INSR, INSRR, INSYN2B, INTS1, INTS10, INTS11, INTS12, INTS14,
INTS15, INTS6, INTS6L, INTS8, INTU, IP6K1, IP6K2, IP6K3, IPO4, IPO5, IPO7, IPO8, IPO9, IQCE, IQCH, IQCJ, IQCK, IQGAP1, IQGAP2, IQGAP3, IQSEC1, IQSEC2, IQUB, IRAG1, IRAK1,
IRAK1BP1, IRAK2, IRAK3, IRAK4, IREB2, IRF1, IRF2, IRF2BP1, IRF2BP2, IRF2BPL, IRF3, IRF4, IRF7, IRF8, IRF9, IRGQ, IRS1, IRS2, IRS4, IRX1, IRX6, ISCA2, ISCU, ISG15, ISG20L2,
ISLR, ISM2, ISOC2, IST1, ISX, ISY1, ISYNA1, ITCH, ITFG1, ITFG2, ITGA1, ITGA11, ITGA2, ITGA2B, ITGA3, ITGA5, ITGA6, ITGA7, ITGAE, ITGAV, ITGB1, ITGB3BP, ITGB4, ITGB5, ITGB6,
ITGB7, ITGBL1, ITIH1, ITIH3, ITIH5, ITLN1, ITLN2, ITM2A, ITM2B, ITPA, ITPK1, ITPKB, ITPKC, ITPR2, ITPR3, ITPRID1, ITPRIPL1, IVD, IVNS1ABP, IWS1, IZUMO2, IZUMO3, IZUMO4, JADE3, JAG1,
JAG2, JAK1, JAK2, JAKMIP2, JAML, JARID2, JAZF1, JCAD, JCHAIN, JDP2, JHY, JKAMP, JMJD1C, JMJD4, JMJD6, JMY, JOSD1, JPH1, JPH2, JPH3, JPT1, JPT2, JRKL, JSRP1, JTB,
JUN, JUNB, JUND, JUP, KAAG1, KALRN, KANK1, KANK2, KANK3, KANK4, KANSL1, KANSL1L, KANSL2, KANSL3, KARS1, KASH5, KAT2A, KAT2B, KAT5, KAT6A, KAT6B, KAT7, KATNAL1, KATNAL2, KATNB1,
KATNIP, KAZALD1, KAZN, KBTBD11, KBTBD12, KBTBD2, KBTBD4, KBTBD6, KBTBD7, KBTBD8, KCMF1, KCNA1, KCNA10, KCNA4, KCNA5, KCNA6, KCNAB2, KCNC1, KCNC2, KCNC3, KCNC4, KCNE2, KCNE3, KCNE4, KCNE5,
KCNF1, KCNG1, KCNG2, KCNH2, KCNH3, KCNH6, KCNIP1, KCNIP3, KCNIP4, KCNJ10, KCNJ12, KCNJ13, KCNJ16, KCNJ2, KCNJ4, KCNJ5, KCNJ6, KCNJ8, KCNK1, KCNK3, KCNK5, KCNK6, KCNMA1, KCNMB1, KCNMB2,
KCNMB3, KCNN2, KCNQ1, KCNQ3, KCNQ4, KCNS3, KCNT2, KCNV2, KCTD10, KCTD11, KCTD13, KCTD16, KCTD18, KCTD19, KCTD20, KCTD3, KCTD6, KCTD9, KDELR1, KDF1, KDM1A, KDM1B, KDM2A, KDM3B, KDM4A,
KDM4E, KDM5A, KDM5B, KDM5D, KDM6A, KDM6B, KDM7A, KDM8, KDSR, KEAP1, KEL, KERA, KGD4, KHDC3L, KHDC4, KHDRBS1, KHDRBS2, KHDRBS3, KHK, KHSRP, KIAA0087, KIAA0232, KIAA0319, KIAA0513, KIAA0586,
KIAA0753, KIAA0825, KIAA0930, KIAA1143, KIAA1191, KIAA1217, KIAA1328, KIAA1549, KIAA1549L, KIAA1614, KIAA1671, KIAA1755, KIAA1958, KICS2, KIDINS220, KIF11, KIF12, KIF13A, KIF13B, KIF14, KIF15, KIF16B, KIF17, KIF18A, KIF18B,
KIF1A, KIF1B, KIF1C, KIF20A, KIF21A, KIF21B, KIF22, KIF23, KIF24, KIF25, KIF26A, KIF26B, KIF2A, KIF2B, KIF2C, KIF3B, KIF4A, KIF4B, KIF5A, KIF5B, KIF5C, KIF6, KIF7, KIF9, KIFAP3,
KIFC1, KIN, KIR3DX1, KITLG, KLB, KLC1, KLC2, KLC3, KLC4, KLF14, KLF16, KLF17, KLF2, KLF3, KLF4, KLF5, KLF6, KLF7, KLF9, KLHDC1, KLHDC2, KLHDC3, KLHDC4, KLHDC7B, KLHDC8A,
KLHDC8B, KLHDC9, KLHL11, KLHL13, KLHL14, KLHL15, KLHL18, KLHL2, KLHL20, KLHL23, KLHL25, KLHL26, KLHL31, KLHL34, KLHL35, KLHL36, KLHL38, KLHL40, KLHL5, KLHL6, KLHL7, KLHL8, KLHL9, KLK10, KLK13,
KLK14, KLK5, KLKB1, KLRB1, KLRG2, KM-PA-2, KMO, KMT2A, KMT2D, KMT5B, KMT5C, KNSTRN, KNTC1, KPNA2, KPNA3, KPNA4, KPNA5, KPNA6, KPNA7, KPNB1, KPTN, KRABD1, KRABD2, KRABD3, KRAS,
KRI1, KRT14, KRT15, KRT17, KRT18, KRT19, KRT222, KRT23, KRT24, KRT37, KRT38, KRT4, KRT40, KRT5, KRT7, KRT71, KRT73, KRT8, KRT80, KRT83, KRT86, KRT9, KRTAP21-3, KRTAP22-2, KRTAP23-1,
KRTAP24-1, KRTAP27-1, KRTAP8-1, KRTAP9-2, KRTAP9-3, KRTAP9-4, KRTAP9-6, KRTAP9-7, KRTAP9-8, KRTCAP3, KSR1, KSR2, KTI12, KTN1, KXD1, KY, KYAT1, KYAT3, KYNU, L1CAM, L1TD1, L3HYPDH, L3MBTL3, LACC1, LACTB,
LACTB2, LAD1, LAGE3, LAMA1, LAMA3, LAMA4, LAMB1, LAMB2, LAMB3, LAMB4, LAMC1, LAMC2, LAMP1, LAMP2, LAMTOR1, LAMTOR2, LAMTOR3, LAMTOR4, LAMTOR5, LANCL2, LAP3, LAPTM4A, LAPTM4B, LAPTM5, LARP4,
LARP4B, LARP6, LARP7, LARS1, LARS2, LAS1L, LASP1, LAT, LATS1, LAYN, LBH, LBX1, LCK, LCLAT1, LCMT1, LCMT2, LCN12, LCN8, LCNL1, LCOR, LCORL, LCP2, LCT, LDAH, LDB1,
LDB2, LDHA, LDHAL6A, LDHAL6B, LDHB, LDHD, LDLR, LDLRAD1, LDLRAD3, LDLRAD4, LDLRAP1, LDOC1, LEAP2, LEF1, LEFTY2, LELP1, LEMD2, LEMD3, LENEP, LENG1, LENG9, LEO1, LETM1, LETM2, LEUTX,
LFNG, LGALS1, LGALS12, LGALS3, LGALS3BP, LGALS7, LGALS8, LGALS9, LGALS9B, LGALS9C, LGALSL, LGI1, LGI3, LGI4, LGMN, LGR4, LGR5, LGR6, LGSN, LHCGR, LHFPL4, LHPP, LHX1, LHX5, LHX6,
LIAT1, LIF, LIFR, LIG1, LIG3, LIG4, LILRA4, LIMA1, LIMCH1, LIMK1, LIMK2, LIMS1, LIN28A, LIN52, LIN54, LIN7C, LINC01545, LINC01548, LINC01549, LINC01553, LINC01555, LINC01556, LINC01565, LINC01588, LINC01599,
LINC01600, LINC01620, LINC02691, LINC02692, LINC02693, LINC02694, LINC02868, LINC02871, LINC02875, LINC02897, LINC02898, LINC02902, LINC02903, LINC02907, LINC02914, LINC03122, LINGO2, LINGO4, LINS1, LIPA, LIPC, LIPH, LIPI, LIPK, LIPT2,
LITAF, LIX1L, LKAAEAR1, LL0XNC01-19D8, LLGL1, LLGL2, LMAN1, LMAN1L, LMAN2, LMAN2L, LMBR1, LMBRD1, LMBRD2, LMCD1, LMF1, LMF2, LMNA, LMNB1, LMNB2, LMNTD1, LMNTD2, LMO2, LMO4, LMOD1, LMTK2,
LMTK3, LMX1A, LNPEP, LNPK, LNX1, LNX2, LOC100128264, LOC100128374, LOC100131514, LOC100132247, LOC100288332, LOC100288336, LOC100288966, LOC100506127, LOC100506302, LOC100652824, LOC100653515, LOC100996378, LOC100996643, LOC101059935, LOC101060360, LOC101060440, LOC152586, LOC388813, LOC400891,
LOC728741, LOC728763, LOC729974, LOC81691, LOH12CR2, LONP1, LONP2, LONRF1, LOXL2, LPA, LPAR2, LPAR3, LPAR4, LPAR5, LPAR6, LPCAT1, LPCAT2, LPGAT1, LPIN2, LPIN3, LPP, LRAT, LRATD1, LRATD2, LRBA,
LRCH1, LRCH2, LRCH3, LRCH4, LRFN2, LRG1, LRGUK, LRIG2, LRIG3, LRIT2, LRIT3, LRMDA, LRP1, LRP10, LRP12, LRP4, LRP5, LRP5L, LRP6, LRPAP1, LRPPRC, LRRC1, LRRC10, LRRC15, LRRC17,
LRRC23, LRRC25, LRRC26, LRRC27, LRRC28, LRRC3, LRRC36, LRRC39, LRRC3B, LRRC41, LRRC43, LRRC45, LRRC46, LRRC47, LRRC49, LRRC4B, LRRC4C, LRRC52, LRRC53, LRRC55, LRRC56, LRRC57, LRRC59, LRRC61, LRRC63,
LRRC66, LRRC69, LRRC7, LRRC71, LRRC72, LRRC73, LRRC74A, LRRC75A, LRRC75B, LRRC8B, LRRC8C, LRRC9, LRRCC1, LRRD1, LRRFIP1, LRRFIP2, LRRIQ1, LRRIQ3, LRRIQ4, LRRK1, LRRK2, LRRN1, LRRN2, LRRN3, LRRN4,
LRRN4CL, LRRTM3, LRSAM1, LRTM1, LRTM2, LRWD1, LSG1, LSM10, LSM11, LSM12, LSM14B, LSM4, LSM5, LSM6, LSM7, LSMEM1, LSMEM2, LSR, LSS, LST1, LTA4H, LTAP1, LTB4R2, LTBP4, LTN1,
LTV1, LUC7L2, LUC7L3, LUM, LURAP1, LUZP1, LXN, LY6G6D, LY75-CD302, LY86, LYAR, LYG1, LYG2, LYLDT1, LYPD1, LYPD2, LYPD5, LYPD6B, LYPLA1, LYPLAL1, LYRM4, LYRM7, LYSMD2, LYSMD3, LYSMD4,
LYVE1, LZIC, LZTFL1, LZTS1, LZTS2, LZTS3, M1AP, M6PR, MAB21L3, MAB21L4, MACC1, MACF1, MACIR, MACROD1, MACROD2, MACROH2A1, MACROH2A2, MAD1L1, MAD2L1, MAD2L2, MADD, MAEL, MAF, MAFB, MAFG,
MAG, MAGEA11, MAGEA4, MAGEB1, MAGEB10, MAGEB16, MAGEB17, MAGEB18, MAGEB4, MAGEB5, MAGED2, MAGED4B, MAGEE1, MAGEE2, MAGEH1, MAGI1, MAGI3, MAGIX, MAGOH, MAGOHB, MAGT1, MAK, MAK16, MALRD1, MALSU1,
MALT1, MAMDC2, MAMDC4, MAML1, MAML2, MAML3, MAN1A1, MAN1A2, MAN1B1, MAN2A1, MAN2B1, MANBA, MANEA, MANF, MANSC1, MANSC4, MAOA, MAOB, MAP10, MAP1B, MAP1LC3B, MAP1LC3B2, MAP1S, MAP2, MAP2K1,
MAP2K2, MAP2K3, MAP2K4, MAP2K5, MAP2K6, MAP2K7, MAP3K1, MAP3K10, MAP3K11, MAP3K12, MAP3K13, MAP3K15, MAP3K19, MAP3K2, MAP3K20, MAP3K21, MAP3K3, MAP3K4, MAP3K5, MAP3K6, MAP3K7, MAP3K7CL, MAP3K8, MAP3K9, MAP4,
MAP4K2, MAP4K3, MAP4K5, MAP6D1, MAP7, MAP7D2, MAP7D3, MAP9, MAPDA, MAPK1, MAPK11, MAPK12, MAPK13, MAPK14, MAPK15, MAPK1IP1L, MAPK3, MAPK4, MAPK6, MAPK7, MAPK8, MAPK8IP1, MAPK8IP2, MAPK8IP3, MAPK9,
MAPKAP1, MAPKAPK2, MAPKAPK5, MAPKBP1, MAPRE1, MAPRE3, MAPT, MARCHF1, MARCHF10, MARCHF2, MARCHF6, MARCHF7, MARCHF8, MARCKS, MARCKSL1, MARCO, MARF1, MARK1, MARK2, MARK3, MARK4, MARS1, MARVELD2, MARVELD3, MAS1,
MASP2, MAST1, MAST2, MAST3, MAT2A, MATCAP1, MATCAP2, MATK, MATN2, MATR3, MAVS, MAX, MAZ, MB21D2, MBD1, MBD2, MBD3L1, MBD4, MBD5, MBD6, MBLAC2, MBNL1, MBOAT2, MBTD1, MBTPS1,
MBTPS2, MC4R, MC5R, MCAM, MCAT, MCC, MCCC1, MCCC2, MCEE, MCF2, MCF2L, MCF2L2, MCFD2, MCHR1, MCIDAS, MCL1, MCM10, MCM2, MCM3, MCM3AP, MCM4, MCM6, MCM7, MCM9, MCMBP,
MCOLN1, MCOLN2, MCOLN3, MCPH1, MCRIP1, MCRS1, MCTP2, MCU, MDFIC, MDH1, MDH1B, MDH2, MDK, MDM2, MDM4, MDN1, MDP1, ME2, ME3, MEAF6, MECP2, MECR, MED1, MED10, MED12,
MED12L, MED13L, MED15, MED19, MED26, MED27, MED31, MED4, MED6, MED8, MEF2A, MEF2C, MEF2D, MEGF10, MEGF11, MEGF6, MEGF9, MEIOB, MEIOC, MEIOSIN, MEIS1, MEIS2, MEIS3, MELK, MELTF,
MEOX1, MEP1A, MEPCE, MEPE, MERTK, MESD, MET, METAP1, METAP2, METRN, METRNL, METTL13, METTL14, METTL15, METTL17, METTL18, METTL21A, METTL21C, METTL22, METTL24, METTL25, METTL25B, METTL4, METTL5, METTL6,
METTL9, MEX3D, MFAP1, MFAP2, MFAP3, MFAP3L, MFAP5, MFF, MFGE8, MFHAS1, MFN1, MFN2, MFNG, MFRP, MFSD11, MFSD12, MFSD2A, MFSD6, MFSD6L, MFSD8, MGA, MGAT2, MGAT3, MGAT5, MGAT5B,
MGLL, MGME1, MGMT, MGP, MGRN1, MGST1, MGST2, MIA2, MIA3, MIB1, MIB2, MICAL1, MICAL2, MICALL1, MICALL2, MICOS10, MICOS13, MICU1, MICU2, MICU3, MID1, MID2, MIDEAS, MIEF2, MIEN1,
MIER1, MIER2, MIF, MIF4GD, MIGA1, MIGA2, MIMS2, MINAR1, MINAR2, MINDY1, MINDY2, MINDY3, MINK1, MINPP1, MIOS, MIPEP, MIPOL1, MIR1-1HG, MIR1915HG, MIR9-1HG, MIS12, MIS18A, MIS18BP1, MISO1, MISP
